# Hyalectan proteoglycans

Organism: Homo sapiens
Source: HGNC gene groups

Lecticans, also known as hyalectans, are a family of proteoglycans (a type protein that is attached to chains of negatively charged polysaccharides ) that are components of the extracellular matrix. There are four members of the lectican family: aggrecan, brevican, neurocan, and versican. Lecticans interact with hyaluronan and tenascin-R to form a ternary complex.

Members (4):
ACAN BCAN NCAN VCAN

Identifier: HGNC group 574
Parent terms: subgroup of Proteoglycans
